Organism: Homo sapiens
Source: miEAA, miRBase Cluster precursor

microRNAs (2):
hsa-mir-711, hsa-mir-6823

microRNA set: chr3 48549961 48578977
